# MAX_MCF-7_hg19_2 (part 2 of 3)

Organism: Homo sapiens
Source: Harmonizome dataset ENCODE Transcription Factor Binding Site Profiles
Set type: transcription factor binding site profile
Association: gene-transcription factor binding site profile associations by binding of transcription factor near transcription start site of gene in cell line
Measurement: transcription factor DNA-binding by ChIP-seq

Genes, continued:
RANBP1, HSPA5, SEM1, ZNF160, USP28, FZD1, ARPC1B, AAR2, MIR4674, C1orf174, BOLA1, NUDT16, PLK1, SNORA44, NDUFA13, MBD3, MYORG, AKAP10, HEMK2, TUBB3, SOCS5, ZBTB1, SPTAN1, TRAPPC13, ZW10,
ZRANB3, FAM86C1P, CBX8, GLRX5, CHRNB2, TBX2, RABGEF1, ATXN7L1, TTC13, AP1S2, ERG28, GBX2, SNORD43, POLR1A, RINT1, DDX3X, SNAP47, MIR4479, LOC100507501, H2BC11, NDUFA1, CNPPD1, ZNF84, UTP20, NUDT15,
SLC39A9, TK1, MIS12, CREBZF, TCEANC2, BTF3, PPIL3, GGA3, PDCD6, OCIAD1, SELENOS, MTA2, FKTN, DDX50, TRMO, ERP44, CHAF1A, POLA1, CGRRF1, DYNLT2, DCUN1D3, QRSL1, FMNL3, GABPB1, CDC16,
SOS2, DDX59, TPD52L1, RNF4, SLC35F2, GRHL1, ARHGEF2, RSPH1, OSBP2, GGCX, RGS6, PNMA1, SGF29, TRIM9, LSM5, PAXX, CIPC, LTN1, ACTN1, PSMG1, NME7, MIR3134, SUPT16H, CDC42EP2, BBS9,
RPL39L, PLA2G12A, TSLIG3A, HDLBP, FASTKD3, PIP5K1A, PHF20, EDRF1, RIMS2, GAN, API5, WDR12, VPS11, SLC16A6, SH2D4A, PSMB1, SNORA17A, TOP2B, SRSF9, HMGB1, SNORD46, STAT2, DENND1B, SAFB2, SEC61B,
MCM3AP-AS1, SNORA17B, LPXN, H2AC20, KRT8, MARS2, PGCKA1, TMEM198B, BFAR, STIM1, E2F3, TSTD1, ERI1, NPRL2, YPEL5, BARD1, ANKRD13D, SHPRH, SPATA24, ZNF816-ZNF321P, RPL13, BDP1, CDK11A, RAB21, SNORD50B,
RGS10, MTERF4, ZNF503-AS2, RSBN1, DEPDC1B, PPP4R2, YLPM1, TIGD6, RNF126, CYP4V2, CARS2, ETV6, CRTC2, MRPS17, HEATR3, RPL17, HDAC5, SYNE4, SIAH2, PHPT1, TTLL3, SNF8, MRPS21, H2AC15, DUSP28,
IL27RA, MCMBP, DNAH3, ULK4, HS3ST3B1, CTTNBP2NL, PRECSIT, ZNF165, ST3GAL3, DNAJA1, BCAT2, MIR3652, UBE2D3, GUCD1, RRP12, DYNC2I2, SLC7A1, HMGA1, SYNJ2BP-COX16, HTR5A, MEX3B, DGCR6L, TBC1D23, RNF32-DT, SNRPA,
ZNF77, ALAD, TGIF2-RAB5IF, RABGGTB, FAM168A, EGR1, LIN54, YPEL2, UBE3B, FFAR2, XIST, KLHDC2, ANKRD50, RAD50, JOSD2, TRAPPC6B, SFXN5, TEDC2, RPS12, FAM217B, ATP8B2, RHOT1, HOTAIRM1, MRPS16, UBE2M,
SLC22A5, ZNF146, ESYT3, HIBCH, DBF4, MIR3199-2, SLC46A3, DCAF1, CD44, LENG8, PRIM2, ABCF3, TOM1, PARN, GREB1, NUP98, SEC13, PAXBP1, RPL37, G6PD, BKGD, ANKRD12, USP11, IQGAP3, NME2,
TPR, PRKDC, KAT7, KCNAB2, EXOSC5, KPNA3, SH3GL1, RPS6KB2, VWA3B, AKR1E2, TRMT13, FCF1, TRAPPC6A, CCAR1, NDFIP2, CETN3, IDI1, ISOC1, GMPPA, GALT, UNC45A, EIF4A3, ZNF621, RIC8B, CNPY3,
FBXL3, PHOSPHO2, POLL, FPGS, CRNDE, TERF2IP, SNX5, FAM24A, CREB3L2, SLC25A28, SERPINE1, SKP2, TMEM14C, ASPSCR1, PWWP2B, SERTAD1, EEF1A1, DNAJC30, DDX20, OCLN, SETD1B, SNHG8, VEZT, SLF2, NCOA5,
FARSB, PPM1D, SULF2, PTK2B, GGA2, BMP4, AFF4, ZBTB41, STK10, ACTN3, MTX2, RPP25, CCDC28A, PLEKHG3, ZNF594, NHEJ1, TUBGCP2, LOC100507373, MINDY1, CDK18, BAHD1, ZDHHC7, TBC1D7, SNHG20, SNORD76,
OTULIN, ABCC5, C7orf25, CDC6, RAB1A, DNASE2, THOC2, PPT1, EDEM2, PDK4, MOGS, PAQR4, SRRM3, HIRA, U2SURP, B4GALT2, PDE7A, LOC100131564, UBL5, PPP1R15B, ZNF639, DYM, PEPD, RBPMS, POLR3A,
METTL2A, MKRN2, ARMC1, CBLB, PRKAR1A, POGK, PDP2, AKAP13, GRPEL2, C1QL1, GAB2, EMD, MAB21L4, VPS37A, CC2D1B, ARHGEF1, CAMK2G, SFN, MDH2, CENPS-CORT, ABCA15P, PCBP1-AS1, FST, SLC6A6, HIPK3,
NT5E, CPLANE2, CCDC126, CYB561D1, MYO19, ETAA1, MDM2, RGS19, LAMTOR2, ZNRD2, FUBP3, ERAL1, ELL, RELA, ATF7, SNORA14B, CSAD, GPR180, FUT2BP, MIPOL1, TMEM69, PKMYT1, MAP7, MAP2K3, UFSP1,
NEU1, PRDX6, TMEM144, DHX36, RBKS, SIX4, KANSL3, PDCL3, SCO1, INO80, RNF223, CNOT9, UFSP2, MARCHF8, SYTL2, SFXN1, CENPE, TECPR1, MKKS, LCA5L, ZNF747, FGFRL1, FUCA2, LOC399815, CBX4,
TTC39B, SELENOT, NOL8, ZNF624, CLN8, SFXN2, H2AC11, HABP2, CDIN1, GPRC5B, PDIA4, ZNF483, ARNT, CACNA1S, ZNF780B, RPS27A, CTBP2, CCNB1IP1, FICD, GAB1, SLC1A5, BOLA3, CEP152, RABGAP1L, GPATCH8,
MIR17, GRSF1, SQLE, C10orf88, TRPT1, RWDD1, SH3RF1, MAX, TIPRL, OLA1, PDIK1L, BPHL, LOC554206, BAZ2A, KLF7, SLC37A3, ELMOD3, RBL2, DTD1, ARHGAP1, CITED1, PTCD1, CDK2, TRMT61B, CAPS2,
YJU2, CCDC142, CORO7-PAM16, ESR2, SNIP1, MAP2K2, SNORD26, SMG8, PHETA1, FBXL20, BCL7C, TRMT44, MIR92B, TMEM42, EME2, RAD51L3-RFFL, TIMM8A, HACD3, NIPSNAP3A, RLF, L2HGDH, HLTF, KLC4, REXO2, FAM120AOS,
KBTBD6, RSL24D1, MSH2, EDF1, CACFD1, CNOT2, METTL26, TTC21B, GFOD2, TMEM121, INTS6L, C18ORF21, TIMCC, UXT, SLC67A2, SDHAF4, PRRC2C, TMEM106C, PPP2R3C, ZNF707, COL18A1, ARPP19, PREX1, URGCP, HEXA,
CPSF7, NDE1, ANKMY1, PCK2, AFG3L2, MIR1229, CDKN1C, NUP37, C16orf46, CDK5RAP2, MIR425, TMEM237, ZFAT, RIMOC1, MTG2, PIP4P2, LZTFL1, MAPKAPK5, ZNF263, PAFAH1B1, LRRC58, AHSA2P, TMEM70, NUP50, HOOK2,
TOR1A, XPO6, MALSU1, ATL2, ZNF251, RPS19, GADD45GIP1, DLG2, SPRING1, STBD1, GADD45G, SPTSSB, PRRT2, UBE2B, HDAC1, MED22, ZNF140, CSDE1, CIP2A, DNAJB9, RER1, DACT3, MPHOSPH8, USP1, NSMCE1,
NUDT5, APLP1, TMEM14A, AAMP, ZBTB40, ARID3A, MOB1A, ZC3HAV1, GMEB1, NUDT8, QARS, SKA2, TCTN1, BNIPL, NPM3, ZNF420, SURF6, NKIRAS1, DCUN1D4, MRPS12, SFT2D3, OVOL1, FKBP15, NEUROG3, SZRD1,
KIAA0825, P4HB, RIOK3, ACY1, BET1L, UPF2, C1orf216, RHOB, UTP25, ZNF816, ATF4, PSMC6, KDM1A, SEMA4B, RBM45, UBLCP1, SPAG9, KBTBD4, ZNF292, HMGCS1, POFUT2, SLC26A2, OSBPL8, ZNF567, EIF1AD,
TNFRSF21, ATAD3B, GINS2, SUGT1P3, SDHC, RAD51D, MYBL1, MEIG1, RAB8A, TMEM177, SRF, SLC9B2, RPL8, POLR1E, MRPL30, SEMA3B, CPQ, TOMM20L, CFAP68, SLC29A3, GCDH, KLF16, ST3GAL1, LEO1, ITGB1BP1,
TEN1-CDK3, EPB41L4A-AS1, PDCD2, METAP1D, AZIN1, DCPH1, TMPRSS13, MIR632, LOC100130950, TSEN15, TPM3, S100PBP, DUSP23, TUBGCP4, SHOC2, CLEC11A, PPP2R3B, DGAT1, RPLP2, YBEY, KIF9, NDUFV2, MICU2, CCDC186, SYNCRIP,
FEN1, STC2, FASN, RNF114, CARMIL1, P4HA2, ZNF367, FBXO36, FRS2, ZC3H4, TUT1, SART1, TIMM44, IGDCC3, USP27X, AHNAK, INTS3, LRPPRC, ACP1, KCNK13, DRG2, ALG13, ZNF805, ZCCHC4, PDF,
TAOK2, GTF2H1, LIG4, PLSCR3, LOC284648, RPL36A-HNRNPH2, BCDIN3D, LOC100507600, SOCS4, TATDN1, UBAP2L, NGDN, DGCR8, SGMS2, ZNF121, RPS5, RABGGTA, CEP44, PNPO, DPM1, SH3BP2, FOXF1, LRRC61, APP, OSGIN1,
PLEKHG5, SWT1, MTNAP1, PAIP2, LOC100506469, SMPD2, LINC03033, CACTIN, BRIX1, LMNA, GTPBP8, PDCD2L, OTUD1, SLC35E3, GPN1, CBR4, PANK1, BDNF-AS, PRKAB2, RSF1, BTG2, ANKRD18A, FDXR, SLC25A30, MEA1,
RPL32, NDC1, RPL23, NUDC, CATSPERG, AGGF1, PCYOX1L, MRPL10, MIR4669, ENTPD6, CTDSP2, DBNL, NHP2, STXBP3, LNP1, AP4E1, MTX3, C2orf69, CSNK1E, CAMTA2, USH1G, PSTK, HACD2, GPER1, PHOSPHO2-KLHL23,
PLEKHN1, ARHGAP5-AS1, LEMD3, STARD7, POMT1, C11orf52, GEMIN8P4, CCNG1, RAD54L, HASPIN, DEPDC1, DNAH14, ST6GAL1, EBPL, NUDT19, COPS5, SYK, CLPP, MID1IP1, NAA80, RIDA, STK40, CBFA2T2, TSNAX-DISC1, ATXN1L,
ACYP2, HSPA4, POMP, MYL12B, ERAP1, HLF, TMX1, RNF115, ACTR10, GGCT, ZNF740, VPS72, COX16, FOXRED2, ZNF500, CPLX2, SAR1A, C1orf21, MAPK1IP1L, PPP1R8, PIF1, PHYKPL, UBR5, CEP192, ZC3H18,
SMAD5, ZNF503, ZKSCAN8, IL17RC, MAD2L1, XRCC2, ZFAND5, PTPRS, RPL38, TLNRD1, ABCB10, RPE, ERI3, FBXO38, NIP7, GPAA1, YWHAH, CNNM1, DNAJB2, MCF2L, BLCAP, ANKS1A, ACOXL, MYBBP1A, C5orf63,
DROSHA, NUDT21, YTHDF2, RPL18A, MALL, MYO9B, MIR191, WDR45, SNORD1C, SMARCD2, TESK1, NQO1, CAND1, CENPS, GOT1, MIDEAS, SPTY2D1, ZER1, HIRIP3, PDSS1, MTMR6, SF3A2, TPI1P2, ASH1L, TRUB2,
MDH1B, LRRC47, EPM2A, SPC25, MRPL11, NEMP2, HDGF, ULBP2, FBXW8, WDR76, MED23, FHOD1, CISD1, SNORA21, GABPB1-IT1, SNX8, OXSR1, MYB, PSMC4, SPESP1, VPS13A, HYAL2, CRBN, MIR203B, FDFT1,
GNG12, TMEM39B, LOC100499489, EIF4EBP1, SMAP1, ISL2, IFT20, CCND3, DNLZ, NDUFS8, DNPH1, ATG2B, RNASEH2B, MARS1, JMJD4, KSR2, SNRPD1, C2CD3, ERCC3, LSG1, PDSS2, WASF1, NACA4P, THEM4, GMCL1,
ALDOA, SMARCAL1, TRAFD1, CHMP5, SREBF1, PFKM, ARG2, MCM3, OTUD3, SLC25A5-AS1, RPL23A, DELE1, BORCS6, BRD9, ATOX1, CAMK2D, KAT8, RIBC2, PDAP1, HRCT1, UBE2R2, ANKZF1, FAM227B, NOP14, LRR1,
EPC2, NCSTN, MTIF2, CCDC124, PSME2, CYREN, CCDC150, ST20, SPOPL, MFAP3, TUBE1, SCRN1, NOX5, RNF103, PSMB3, MIA2, TLN1, SCARNA2, TCOF1, SPG21, SF3B1, MIR4781, MIR1204, SLC35B3, CDC42SE1,
FBXL6, LRCH1, ZNF75A, GPAM, STAG3L4, PRDX2, BBIP1, DRC4, RPUSD4, FBXW9, TMEM9B, ZFP62, CRELD1, SEC31A, BTF3L4, SNHG11, TNFAIP3, KIF15, ATG16L2, FAM162A, ADK, DCAF8, MIR4523, CRIP2, HERC5,
BAG5, DUSP3, ARPC1A, LINS1, WDR24, STN1, DOCK8-AS1, IGSF3, NANP, MAP3K5, LOC100132356, NTMT1, CDCA5, LOXL1, NFXL1, PXYLP1, BCAR1, GRK4, NRP1, SLC30A7, POC1B-GALNT4, C2CD2, IMMP1L, ESYT1, DPH6,
GPR176, CASP2, AKAP17A, RAD51, B4GALNT1, HID1, ZC3H15, LZTS2, NDUFAF1, SLC12A9, FLJ13224, MYH16, UBXN7, NUDCD2, DCK, NTRK1, RPL35, SLC7A11, APH1A, ZFYVE26, NARS1, KYAT1, DDX55, RHEBL1, TRMU,
KIN, PITHD1, GRHL2, TNKS2, TXNIP, CLHC1, PLEKHA8, PARP3, DRC9, NATD1, B2M, DNAAF1, PRTG, TMEM258, H4C16, CAAP1, IBA57, LOC652276, BMPR2, VDAC2, NRBF2, CHCHD4, LOC100288911, IQCH, PKP4,
FANCL, ZNF354B, PARP16, CDC23, RNF19A, NDUFV1, MYH14, PPIG, UBE2F, THG1L, EZR, ABRACL, POP1, PRKCH, MIR4741, ELOF1, HYKK, EPM2AIP1, KIF20A, PAFAH1B3, ZNF517, PFKP, CCT3, CELSR2, LOC728613,
KCTD13, LRBA, DNAJC14, RFWD3, SLC25A3, LSMEM1, MGAT1, YTHDF1, AP1B1, ADIPOR2, FBXW4, IMP4, TASP1, ZNF133, ZNF771, PPAN, NLRP6, PMF1-BGLAP, MRPL22, MYBL2, BRICD5, MGMT, MRPL4, RAD23B, LOC100507462,
TXNL4B, THAP5, SRRD, DAAM1, RPS10, FGD6, NIPA2, NANS, KANSL2, LINC00475, TMEM102, TADA3, SMIM3, SUSD6, NUDCD3, GSR, AP1G1, ACTR2, CCDC138, ACTR6, SEC62, RCC2, ATP5F1B, FAF2, TBCE,
ANKLE2, ASB13, SNRNP25, TJP2, PIGA, GNB2, LIG1, ASNSD1, MIR1538, RAB17, ATP6V0D1, NDUFS3, ARHGAP5, TSR1, SPAG4, TTLL1, MVD, CKAP5, DMXL2, ERRFI1, ANAPC7, EMB, NLN, SLC16A1, MECOM,
CATSPERB, LSM4, CREB3, TMEM260, NET1, DMXL1, POLI, CELF1, UFM1, PALS1, FANCE, ZGPAT, MRM1, ACP2, HPRT1, MACIR, TSPAN15, PLEKHA8P1, DIABLO, SKIC3, DRAM1, LRP5, SNORA13, NDST2, NEDD4L,
ABCE1, INPPL1, EIF3H, CFAP91, PUS1, SGSM2, MAPK9, BCLAF1, DNA2, SEPTIN7, MDH1, KPNA4, KEAP1, RAB25, PRADC1, RPL31, POLD3, CTSF, DLST, TMED4, NCDN, EEA1, MAK16, KAT6A, ATP5MJ,
NTHL1, DUSP22, RPL11, CADM4, TXN, ZSCAN31, SNRPB, TCP1, ZNF34, SYT12, WASHC5, TMEM242, AGFG2, MB, RNFT2, WDR87, ATP1A1, HAGHL, LRATD2, PLPP1, NEURL4, C14orf93, LDHA, ACTR3, PABPC1,
NDUFAF4, LMBRD2, CSTF1, FAM43A, TCF3, MMS19, TTC41P, INTS10, AMD1, MTRFR, CLCN4, SETD9, ZKSCAN1, FANCM, SLC2A1, TRMT2B, DDX6, TADA1, SF3B2, HEBP2, CWC27, TIPARP, AAAS, SLC16A13, MACC1,
ELOVL1, APBB2, LCORL, TRIM14, SEC11A, RNF32, GGACT, KCNK1, FLJ44511, SH3YL1, PSMD14, ARPC5L, RPP38-DT, LOC646626, TULP3, ATXN7, H2AX, PRIM1, KIF26A, MATCAP2, PLEKHG6, CDC26, POLR2B, ARIH1, ISOC2,
FOSB, ZNF12, MXD3, UNC79, BCKDHA, NT5C3A, SF3A3, CLN3, WDR83OS, RBM14, ACOX1, MRPL44, EFCAB11, ZDHHC23, PPP1R3C, NSUN3, UBL7, RANGAP1, BCL2L1, WDR4, PEX1, SEC23B, PARD3B, TBC1D8, CTPS1,
C21orf58, CADPS2, ADGRA3, CHD1L, UBR4, MIR4665, SNORA48, HR, C22orf46P, HNRNPH1, TCAF1, PPIH, TIMM22, SUV39H1, SNORD49B, RANBP17, TMEM150A, LRP1, KIF27, RNF138, CDC25B, TUBA1B, OPA1, PITPNB, MRPL1,
RTN3, SRRM1, LOC100268168, STARD13, POLR3E, ABRAXAS1, PPP2R5E, ROPN1L, NOP9, SURF2, ANGEL1, TFDP2, TRIP11, GTF3C3, DNAJA2, TSPYL5, SPATA2L, HEATR6, RPL36A, H3C8, IL1RN, WHAMM, YIPF2, RBM12B, ACCS,
MTPAP, NOP56, ERH, ULBP3, RAPGEFL1, MOSPD2, LCLAT1, WDR75, RRM2, SOCS3, CERS6, SEC14L1, SMIM7, DHPS, BAGE5, EXOSC9, GK5, EBNA1BP2, LRRC59, PODXL, RAP2A, RAD9A, ZNF627, HNRNPUL1, HSPA8,
OSBPL1A, NKAPD1, TIGD7, LOC63930, UMPS, KIF21A, MRPL33, RBM17, PCDHGC3, TM2D3, PASK, MEX3D, MTREX, CDC50A, DIDO1, RTKN2, PIK3R3, LARS2, NOC2L, RAD21-AS1, MORF4L1, MAVS, ZNF837, ZNF219, ATG14,
FAM117B, PBDC1, RASA2, NARS2, TMEM219, SNHG5, ING3, SPAG5-AS1, BAG1, HDAC2, MIR3913-1, HCFC1, METTL25B, MON2, ZNF296, RBM14-RBM4, ODAD1, NOC3L, CCDC117, TMEM250, SUPT3H, SUGT1, GALNT7, SPDL1, MALAT1,
TMEM203, RGS9, CHRNB4, CFAP57, SCRN2, AIP, CAPNS1, SEZ6L2, CLK2, PPP1R27, PIK3IP1, COA1, RAB11FIP2, DBI, NDUFA12, NECTIN4, MARCHF7, CCDC177, RASAL2, FUNDC2, ERCC6L2, EXOSC4, ADISSP, KIAA1191, HPCA,
BCAS1, EIF1B, SS18, FAM177A1, DNAJC25-GNG10, RABL6, FANCB, PLD6, TIMM10B, TMEM101, CENPM, ENKUR, WDR89, FBXO45, CDCA8, RPS25, CSE1L, RBM39, INTS11, SNORD18A, PRPF18, ANKRD40, C2orf68, TMPRSS4, TMEM205,
HENMT1, INTS12, TMEM170B, GUCY1B1, DNAJC19, USP8, ZNF57, RRS1, ZNF287, JPT1, FEM1B, RNF7, MRPS28, QRICH1, LOC100630918, TAF3, DYRK3, MIR132, CEP135, DICER1-AS1, FEZ2, RAB34, C9orf85, PRELID3B, ZNF200,
AHCTF1, SUFU, NADK2, GK, THOC7, KYAT3, CCNB1, TPD52L2, PODXL2, POLM, NSD3, HACD1, TCP11L2, TM9SF1, ZNF614, HAUS4, MDN1, TOE1, FAM3C, GJD3, AP3B2, FBXL8, FBXL16, KLK12, RAP2B,
HTATIP2, HSBP1L1, LRP6, RPUSD2, PPM1G, CCNL1, ZNF628, POLR1F, FAR1, SLC5A6, HMBS, PITPNC1, PMEPA1, ZNF764, KIF23, CFAP43, ETV2, UFL1, SF3A1, GATD3, SP1, SEPHS2, LOC728752, ATPAF2, THOC1,
ZBTB25, XRCC4, FAM24B, CYC1, KIF2A, URB1, EAF2, CA5BP1, GON4L, TNPO3, NEK8, CEBPB, MBD6, TBX3, PLEKHJ1, ZBTB14, HMBOX1, NXNL2, ATXN7L2, RPRD1A, BPNT2, LOC728323, SHTN1, MEMO1, SPATA33,
CAPN7, FLVCR1-DT, ULK3, RCL1, XRCC5, RPL21, ZNF497, EDEM1, XYLB, RHOA, ANAPC11, NDUFA6, MYL6B, FNBP4, NRF1, C3orf38, TSNARE1, EEF1E1, ZNF461, UBE2D2, CHEK2, ZNF284, TMED1, NUBP2, SHPK,
IARS2, KDM1B, HOMEZ, NFKBIE, TSTD2, RPL4, THAP12, TRIM62, RNASEH1, TUFT1, CNIH1, TBC1D2, WDR6, PSMB4, ILF2, CR2, MTMR4, EVPL, VPS26C, MIR1915, PER3, IKZF3, TOMM6, MOB4, FMC1,
CDH3, H2AC12, S100A1, ZNF341, MIR365A, TMEM33, STOM, NBR2, METTL5, MAPK1, PEDS1-UBE2V1, TBC1D15, UQCC2, DPAGT1, C11orf24, PPFIA3, PRKAG1, TBK1, KCNK5, EXTL2, PARP9, CS, MACROH2A1, KLHDC10, H4C1,
LRSAM1, MIR2276, LOC155060, SNORA14A, TYMSOS, ZBTB11, C1orf198, GOSR2, MLLT11, FGF8, BRMS1L, CHCHD5, SLC68A1, TOLLIP, TRMT10A, TMEM167A, GPHN, MCRIP2, REEP5, SLC66A3, ATRN, MCM10, RPS19BP1, CNDP2, TMEM120B,
INO80B-WBP1, RPS3A, NDRG2, CDIPT, ENSA, SOD1, MGRN1, RHOD, HSD3B7, RIPOR1, PEX2, CCDC121, AP1S3, CLCC1, ABCD1, HSBP1, SDHD, ZFP41, VAC14, SLC8B1, AP5Z1, RBM8A, IMMP2L, PMPCB, ATL1,
RPL5, ACOT4, C5AR2, ZNF317, MZT2B, SYT17, ZNF718, BLOC1S5-TXNDC5, ATP5MC3, USP20, LOC283922, INPP5K, INIP, KHDRBS1, PSME1, FOS, RMND1, SQSTM1, MED17, TIMELESS, CDHR2, EIF4A1, SNORD12B, IRGQ, DNAJC21,
EHD4, ZNF33A, FOXN2, CPEB1, TSN, ZNF76, PRUNE1, VAV2, MRRF, RPS27L, IER5, RBM28, CENATAC, SUPT5H, GABPB2, VKORC1L1, IMP3, CTSH, FAM174B, RBIS, FCHO2, PLAGL2, LINC00471, TPBG, NT5DC3,
ADCK5, ITFG2, CNIH3, VPS13B, TRMT112, H1-10-AS1, FYCO1, YIPF3, TRMT1L, ZDHHC12, STX16, RPS6, COPS3, PAM16, SYNRG, AP3M2, PYCR1, ZNF687, RRP1B, EPCIP-AS1, PHF13, MYL12A, TMEM229B, MIR7-3HG, AVL9,
DDIAS, SNHG9, ECHDC2, POLR2A, SNORA24, NR2C2AP, LTA4H, PHB2, AK9, MTTP, TRIM52, CDKN2AIP, RPL35A, PARD6B, EMC8, ZBTB26, STK3, ATOH7, ACSM3, NNT, POLR2I, ZNF14, DYNLL1, ACBD7, TCEANC,
LINC01600, ERLIN2, TLR2, WIPI2, CIT, ARID4A, AKIRIN2, YIPF6, NUP160, FLVCR1, MIR1282, NTAN1, DYNLRB1, MIF4GD, FKBP2, ZNF860, SMARCAD1, CHMP4B, POLD1, LETMD1, SNTB2, KLF5, RPL22L1, TRIP12, FKBP1A,
SAMD12, DPY30, FGFR1OP2, RABEPK, MIR762, PDE4DIP, ZNF786, GOLPH3L, ZBTB21, ZNF622, LINC00111, NINJ1, E2F5, CCDC51, DDX18, NUP188, IGSF9, DENND6A, DMAP1, BAGE3, BASP1, PRDM10-DT, SLC46A1, GTF2A1, TRIP4,
RNF138P1, RPL13AP5, MAPKBP1, LPIN3, ITGB4, RRP15, RFK, SNRPF, LRTOMT, EED, TP53BP2, PKNOX1, RAB11FIP5, RNF5P1, DMAC2, ZNF32, DGAT2, FBXO7, RSPH3, PRPF31, TBC1D12, TTC7A, PRDM10, HNRNPK, NOCT,
SLC17A5, RBM33, TYSND1, RAB33B, HPN, USO1, NAT9, MT1X, ARHGDIA, DET1, TMEM129, SLC35A4, MANEAL, CTNNB1, TIPARP-AS1, HES5, DNM1L, TTC19, MRPL27, SLC43A1, PMS2P1, ARB2A, SLC45A3, ZFYVE1, PSMA3-AS1,
PPDPF, ADPGK, AP2M1, BNIP2, EIF6, MICAL3, WSB1, DUT, JUNB, HERC1, KAT2B, UBN1, MAPKAPK5-AS1, PPP1R21, DNAJC5, TBR1, PRR19, UBC, TAF1B, RRM2B, BCL2L2, POMT2, SYNJ1, LRP12, CEP131,
MCMDC2, FBXO32, TMCC1, LACC1, TGFB1, RBX1, ITSN2, ZC3H6, ST6GALNAC2, SERPINA3, TTC4, SUV39H2, CEP55, AJUBA, ZFYVE21, CORO2A, C19orf73, JADE1, FBXL15, EIF1AX, LAMP1, DEK, HMGB2, SLC35E4, DDB2,
SRP72, AGPAT1, IL40, UPF3A, ANXA4, CSPP1, SACK1D, MRPL32, ALKBH5, CENPU, ZWILCH, SNAPIN, YEATS4, ZNF565, NOL10, KAAG1, GSTO2, TOB2, SLC30A5, MYLK-AS1, IRX2-DT, CNOT1, CAD, JMY, FAM201A,
MAPK7, RAD1, LOC643339, LOC339807, NOA1, ALG3, CLN6, ZNF785, LARGE2, COPS4, PIGM, ANKIB1, ARFIP2, TKT, ZFAND4, MDC1, BABAM2, FBXW2, SLC35C1, AMZ2P1, HPS4, RBM43, STAG2, CPEB2, IWS1,
ADPRM, ANKRD26, NEURL2, CLBA1, NUP153, H2BC21, ARL14EP, ZIC5, THRB, SRA1, LAP3, COQ8A, UBE2I, CACUL1, SNORA71E, KGD4, N4BP2, ZNF668, ZNF277, ADSL, DDX5, BCL9L, SARNP, PLXND1, SEC23IP,
HROB, CDC42EP4, ANKHD1-EIF4EBP3, ERGIC3, EIF4E, NTSR2, LOC728739, KTI12, FNDC3B, ATP9A, MEST, CDK6, SLC61A1, XPC, ZNF789, KCTD3, SIRT4, GMNN, ZBTB35, AXIN1, ALDOC, GAS5, ABCB8, PHF2, EARS2,
TXNDC11, UHRF2, PCBP1, CISH, PGAM5, NAP1L4, TRMT1, MRPL37, ZNF207, ANKRA2, CD151, PTPRE, TOP3A, DICER1, DNAJC11, DSTYK, VCF1, MRPS30, SPCS3, DUSP6, NSUN5, CNTROB, ANKHD1, HSD11B1L, ZBED8,
CDKN2C, TMEM63C, SRD5A1, BCL3, COPE, TEX9, TRIB1, GCN1, CCDC148, ABCA5, RBPJ, LHX2, CEP70, BATF3, PHLDA1, GALNT10, MNS1, COX18, PDCD7, REEP3, SMARCA5, SKA3, RGL2, CCT7, MIR375,
HCFC1R1, AMOTL1, RAB14, MIR18A, ZNF331, ERI2, WDR74, LRWD1, HACL1, TMEM256, SNORD48, VEGFA, KDM5A, MAN2C1, FIGNL1, MROH8, SLC35D4, SLC25A38, MIR4638, SPAG5, ANKRD40CL, SACK1B, RNU6ATAC, H3C10, ZNF551,
NEBL, SS18L1, OSGEP, FAU, DCXR, ATP5MC2, CHP1, GPT2, YBX1, KLHL32, CEP350, TUBGCP3, CASKIN2, CDC37L1, FUBP1, AAGAB, RBM12B-AS1, PPIL2, SYTL4, KLF6, ARHGEF17, DPP3, DENR, XKR8, LONP2,
PMF1, TGFBR2, GGA1, KHSRP, DLGAP5, LRCH3, TOGARAM1, MPP3, SNX11, MUC5B, UBR7, FNDC8, LOC100289230, OTUD4, ARMCX5-GPRASP2, NUBPL, RHBDD2, GTSE1, RPPH1, SEC63, MUS81, PARPBP, HSP90AA1, SRRT, SUCO,
ASNS, GMEB2, NOP58, ZNF17, GCSH, GTF3C5, TMEM79, SNRNP48, GPD1L, SLIRP, MAP1LC3B, SETD7, SUN1, PCGF2, NUCKS1, RAB4B-EGLN2, BCKDHB, BCAS4, LIAS, SNORD24, ADRA2B, DHX9, SREK1, FN3K, PCMTD2,
RASIP1, GRPEL1, UGP2, MYCBP2, DMAC2L, SAV1, EMC4, PLK3, SMG9, MIR3678, POLA2, OXLD1, P2RY1, GLT8D1, VAMP4, CISD2, NFKB2, MED8, ANKS3, PRPF19, ASXL1, MRPL45P2, HNRNPUL2-BSCL2, LOC256880, TARS2,
ARRB2, MIS18BP1, NPM1, PDE12, CHD6, BUD31, LENG9, NASP, EIF2AK3, ZNF510, NUMBL, MREG, ERCC1, PLAA, HINFP, NEK4, FBXW11, CAST, GSTCD, C17orf100, KIAA0513, ACOT7, BNIP1, SNORA7A, TPX2,
ATP6V0E2, GPRC5A, APOL2, ALDH1B1, OGA, CPSF3, PARP1, AP3B1, C8orf76, RPL36AL, ACYP1, SMG7, SELENBP1, GOLT1A, TUFM, SEPTIN10, CORO1C, ATP2C2, OSER1, TMEM41A, APOO, RPL26, ATG101, LTV1, GMPR2,
CCT6A, CTSV, POLR3H, CLUH, SARS1, SEC61G, GHDC, COQ9, NDUFAB1, GFOD1, CHEK1, SRRM2, TBC1D30, C5orf24, DHCR7, TACSTD2, NHLRC2, MORC3, ERC1, LAPTM4B, NUDT9, THAP10, TRAPPC9, ANKRD11, CDC25C,
GMPPB, ITPKC, AURKAIP1, CSTF2, OLFM1, GNA13, ETHE1, AKT1S1, USP43, TROAP, RPL6, TRIL, SLC25A15, PPP1R14B, SMIM20, IGFBP2, MMS22L, CEP120, FYTTD1, C9orf163, CCDC24, HES4, RPTOR, RTN4, NPDC1,
RMI1, MAP4K1, TMEM120A, LOC440028, ALS2, CERK, IFNAR1, GCLC, CUL2, CGAS, HSPD1, COG5, GLCCI1, PPP2R5C, FDX2, PRKCI, LOC100506713, TMEM131, TRAPPC12, ELP6, ALYREF, CAPRIN1, FEM1A, ABCD4, PTP4A1,
NGRN, ST20-AS1, HSPBAP1, SNORD105, RRAS, MAP3K1, WDR27, SCAP, EIF2AK2, TMEM44, KIF18B, CBX3, CCDC43, SLC39A8, ORC6, LRRC1, CIAPIN1, ZNF511, NME6, USP42, SIRAL1, SAP30BP, ATG2A, TMEM87A, MTRES1,
MICALL2, GSAP, DDX54, GAS2L3, LSS, PHB1, MIR1469, DARS1, SEMA4C, MTFR1, RAB11FIP3, MIR4258, BRD10, SARS2, CCDC47, ZBTB45, RNF167, GPR160, ATG5, USP34, MRPS34, ASPHD1, THEM6, NSD2, SPHK1,
ZNF669, DPH1, CFAP144, PRPF6, EFEMP1, DHTKD1, PNO1, PDE8A, CRLS1, CIAO1, CACYBP, PUM1, N4BP3, C1orf35, SLMO2-ATP5E, EFCAB10, NSG2, ARMCX5, CDC50B, PCCA, BMS1, NAA40, TRNAU1AP, PSPC1, SAMD4A,
EMSY, TRIM29, DDX47, TLR5, ISG20L2, HNRNPR, GALNT14, NFIA, EXOSC3, PTCD2, BICD1, ACAD11, SMARCC1, SET, CYLD, FBXO4, THSD1P1, CHUK, UBA1, ZNF48, TNFRSF10B, SNAP23, AZI2, NHLRC1, SMCR8,
FBXO21, TMA16, EIF4A2, BROX, ATG10, HMMR, MEX3A, STRA13, NIF3L1, SLC35E2A, GRB14, MOAP1, ITPA, ZNF81, TRAF7, MARVELD1, RAB35, XBP1, DDX27, TRUB1, MMACHC, USP15, ZSWIM2, KIAA1143, C18orf32,
MRPL19, GTF2H3, MLH1, MRFAP1, MCM6, TINF2, ADGRG1, IFT70A, RAB11A, TEDC1, MUC1, UBQLN4, ZNF527, RUSC2, MGA, RNF187, CEP170B, ATP6V0E1, ANXA9, KRTCAP2, CTDNEP1, DCAF17, ITGB8, RFC4, NCAPH,
DNAAF5, SLC27A3, NKTR, PLEKHM3, MNX1, GINS1, AGAP3, INCA1, DDX51, LOC642852, PFN3, STX17, CDCA4, TRIM47, PFKFB2, UQCC3, BLZF1, TMEM183BP, GNL3L, RAB4B, ERVMER34-1, CYB5R5, CTNNA2, SOX9, POLE4
